Disease: congenital nonspherocytic hemolytic anemia 3
Species: Rattus norvegicus
Database: Rat Genome Database disease ontology annotations
Description: A congenital nonspherocytic hemolytic anemia that has material basis in homozygous or compound heterozygous mutation in the AK1 gene on chromosome 9q34.
Identifier: DOID:0051004
Synonyms: ADENYLATE KINASE DEFICIENCY; CNSHA3; Hemolytic Anemia due to Adenylate Kinase Deficiency
Parent terms: is a autosomal recessive disease; is a congenital nonspherocytic hemolytic anemia
Evidence codes: ISO sequence orthology

Genes annotated directly (1):
- Ak1 (adenylate kinase 1): ISO from CTD; ISO from OMIM
